Module: M14.14 Protein modification
Species: Homo sapiens
Database: BloodGen3 blood transcription modules
Module aggregate: A6
Method: co-expression across 16 blood transcriptome conditions

Genes (27):
- AKTIP (AKT interacting protein)
- CDC40 (cell division cycle 40)
- DEK (DEK proto-oncogene)
- DNAJA2 (DnaJ heat shock protein family (Hsp40) member A2)
- EFR3A (EFR3 homolog A)
- G3BP2 (G3BP stress granule assembly factor 2)
- HNRNPM (heterogeneous nuclear ribonucleoprotein M)
- HSP90AA1 (heat shock protein 90 alpha family class A member 1)
- LPP (LIM domain containing preferred translocation partner in lipoma)
- MAPRE2 (microtubule associated protein RP/EB family member 2)
- MAT2A (methionine adenosyltransferase 2A)
- NSL1 (NSL1 component of MIS12 kinetochore complex)
- NUB1 (negative regulator of ubiquitin like proteins 1)
- PNRC2 (proline rich nuclear receptor coactivator 2)
- POLB (DNA polymerase beta)
- PRNP (prion protein (Kanno blood group))
- PUM1 (pumilio RNA binding family member 1)
- RAB37 (RAB37, member RAS oncogene family)
- RNF114 (ring finger protein 114)
- RO60 (Ro60, Y RNA binding protein)
- SIDT2 (SID1 transmembrane family member 2)
- SNRK (SNF related kinase)
- SNX2 (sorting nexin 2)
- SRSF1 (serine and arginine rich splicing factor 1)
- STK26 (serine/threonine kinase 26)
- TMEM131 (transmembrane protein 131)
- WDFY1 (WD repeat and FYVE domain containing 1)
